Organism: Sus scrofa
Source: Gene Ontology annotations
Aspect: biological process
Evidence codes: IEA electronic annotation

Genes annotated directly (1):
- HDAC6 (histone deacetylase 6): involved in, IEA

GO term: negative regulation of aggrephagy
Any process that stops, prevents or reduces the frequency, rate or extent of aggrephagy.
Identifier: GO:1905336
Synonyms: down regulation of aggrephagy; down-regulation of aggrephagy; downregulation of aggrephagy
Parent terms: is a negative regulation of macroautophagy; is a regulation of aggrephagy
Regulates: negatively regulates aggrephagy
